Organism: Homo sapiens
Source: Harmonizome dataset DisGeNET Gene-Disease Associations
Set type: disease
Association: gene-disease associations curated from genetic association studies
Measurement: genetic association by data aggregation from genome-wide association and other genetic association studies

Genes (26):
- ALDH7A1 (aldehyde dehydrogenase 7 family member A1)
- ALPL (alkaline phosphatase, biomineralization associated)
- ALPP (alkaline phosphatase, placental)
- ASRGL1 (asparaginase and isoaspartyl peptidase 1)
- ATRNL1 (attractin like 1)
- BGLAP (bone gamma-carboxyglutamate protein)
- CACNA1F (calcium voltage-gated channel subunit alpha1 F)
- CCL27 (C-C motif chemokine ligand 27)
- CP (ceruloplasmin)
- DLX3 (distal-less homeobox 3)
- FGFR3 (fibroblast growth factor receptor 3)
- LRP6 (LDL receptor related protein 6)
- MYBPC1 (myosin binding protein C1)
- NAT10 (N-acetyltransferase 10)
- P2RX7 (purinergic receptor P2X 7)
- PDLIM3 (PDZ and LIM domain 3)
- PDXP (pyridoxal phosphatase)
- PIGT (phosphatidylinositol glycan anchor biosynthesis class T)
- PLP1 (proteolipid protein 1)
- PLPBP (pyridoxal phosphate binding protein)
- PRDX5 (peroxiredoxin 5)
- PTHLH (parathyroid hormone like hormone)
- RUNX2 (RUNX family transcription factor 2)
- SFTPB (surfactant protein B)
- SLPI (secretory leukocyte peptidase inhibitor)
- TNFSF11 (TNF superfamily member 11)

Gene list: Hypophosphatasia
OMIM mapping confirmed by DO. [SN]. (Human Disease Ontology, DOID_14213)
Link: https://www.disgenet.org/browser/0/1/0/C0020630
